# cysteine-type endopeptidase activator activity involved in apoptotic process

Organism: Gallus gallus
Source: Gene Ontology annotations
Aspect: molecular function
Evidence codes: IBA biological aspect of ancestor; IEA electronic annotation

Binds to and increases the rate of proteolysis catalyzed by a cysteine-type endopeptidase involved in the apoptotic process.

Genes annotated directly (1):
- CTSH (cathepsin H): enables, IBA; IEA

Genes annotated directly: enables, IEA (4):
- APAF1 (apoptotic peptidase activating factor 1)
- ATP2A3 (ATPase sarcoplasmic/endoplasmic reticulum Ca2+ transporting 3)
- NKX3-1 (NK3 homeobox 1)
- CASP8 (caspase 8)

Identifier: GO:0008656
Parent terms: is a peptidase activator activity involved in apoptotic process; is a cysteine-type endopeptidase regulator activity involved in apoptotic process
